# ZNF2 (zinc finger protein 2)

Organism: Homo sapiens
Source: GTRD 20.06
Method: at least one ChIP-seq meta-cluster of the factor in the promoter, -1000 to +100 bp from the transcription start site

Bound genes (1306):
UROD, RAC1, SNRPE, MITD1, PLCXD2, AC073896.4, AC239800.2, TMEM79, OGDH, P2RX5, ENSG00000228432, C19orf12, MIR1302-3, SMARCC1, ABCA2, VEZT, HUS1, C5orf15, APBB2, RPL7A, CDK18, RHBDF1, ZCCHC2, ADAT2, PCDHGB5,
PDLIM2, ABCA3, MRPL21, ZNF385A, RNU6-1300P, LINC01399, ENSG00000142539, GRIN2A, TARS2, LTA4H, CDK16, SLC38A2, ENSG00000280129, TNS2, THUMPD1, GMNN, SYMPK, FKBP15, SLC33A1, PAFAH2, AP000347.2, LBX1-AS1, BUD31, SLF2, MIR4799,
INO80B-WBP1, ITGA5, HOXB7, MRM3, ENSG00000273537, KDM8, VPS45, SCIRT, ZEB2, CRKL, LRRC37B, SELENOH, CCDC25, ZNF140, MRPL44, LRRC59, RPL29, Y_RNA, TACO1, SOCS3, ENSG00000278982, ID2-AS1, TSPEAR-AS1, ALDH1A2, UNC5B-AS1,
KIAA1191, AP001972.4, RPS9, CZIB, ENSG00000237879, MAX, ZNF345, YWHAE, PPM1H, GPR3, MTO1, UBE2I, CETN3-AS1, ADAMTS3, MIR7974, GIPC1, LRWD1, RPL36, ENSG00000254732, ENSG00000154874, FAM193B, PSMD14, ANKRD52, ENSG00000275198, ZNF341,
TMEM255A, ENSG00000283352, MRRF, HDGFL3, KCNJ11, ZNF3, KANSL2, RASD2, CANX, ISLR2, BRF1, ESS2, ENSG00000255864, TPGS1, STOX1, IFT38, SCYL1, ANKRD54, GINS3, MIR194-1, PRRG2, DOCK7-DT, KCNK1, LSG1, NKAPD1,
ENSG00000253633, XKR6, WNT1, CLYBL-AS2, KATNB1, LINC01569, ITGA3, RAB24, ANO8, CCNC, PKNOX1, TRMO, ENSG00000259164, ENSG00000280161, CACNA1H, GATA3, PPIH, UBTF, TSPAN9, ZNF721, MIF, ENSG00000100101, KCNIP2, FAM20B, RAB2A,
CCSER1, PRPF18, ADAMTS19, ERBIN, MARCHF6, PRAME-AS, HDAC1, PSMC4, AC087521.3, LINC00680, SMARCD2, HOMER2, NUDC, HEY2-AS1, MRPL27, MED11, TBCB, CUL2, PHAX, MAPK1IP1L, ZDHHC17, GNB5, RPL23AP82, ENSG00000216378, FGD4,
DEF8, PTCH1, MARK1, NFKBID, RHEBL1, FOXJ3, RPTOR, DIXDC1, PCDHB3, AL512598.1, USP35, PSTK, PIP5K1B, DPYSL3, SNRPD3, RPS17P6, MMS19, KPNA1, CORO1A, MRPL22, PRPF40B, SAP30L, HOOK1, ADGRG7, NCAPH,
ENSG00000257433, PPP2R2A, SHOC2, RAB26, TXNIP, SCRN2, MYL6B-AS1, FLNA, PCDHB2, MED22, CDCA2, SMARCD3, RAB11A, MRPL4, MYO9B, TSHZ2, CENPT, GEMIN5, ALKBH3-AS1, AL138762.1, PDS5A, NEBL, RPL26L1-AS1, HDGF, PGBD2,
ZNF790-AS1, ISY1-RAB43, ARHGAP26, ZNF212, CRELD1, AL157400.5, ENSG00000279504, AK4, DRC8, PEX3, IFTAP, TMEM39B, RBM28, PDXDC1, SP7, MAGOH, SEC22B, CCNI, DNPH1, MYH9, IFT57, BRD4, LINC00886, FAM133GP, ZEB2-AS1,
PLEKHG1, ENSG00000223398, MAGOHB, SYNCRIP, GLOD4, HEXIM1, FAM21EP, DMAP1, DPY19L1, PLEC, RFXANK, TRAPPC3, EMX2, ANP32E, STX16, STX3, BRWD1, WASHC2C, MRPL1, ZBTB45, COQ10A, DTX4, CCDC174, SLC25A51, PAWR,
ENSG00000272921, SMG5, SLC1A3, PEX10, ATP6V0A1, CEP170, H3-3A, NELFE, RABEP1, GABBR1, ZNF367, PCDHGB1, NUCKS1, TUT1, ATAD3A, ARNT, PRKCSH, STAG1-DT, SMIM7, LNPEP, NFE2L1-DT, RIMOC1, EIF1, MET, RTL8B,
ZNF335, NOL8, NR1H3, ZNF674-AS1, LINC00662, RNU6-920P, POU6F2, GBA1, SFSWAP, CAMSAP1, PRTFDC1, ENSG00000180385, MIR4300HG, FLT3LG, GGTA1, POGLUT1, ZNF227, ATP5MC1, EPM2AIP1, ENSG00000188002, ZNF704, LINC01547, ENSG00000270876, MKLN1, HOXC5,
PPAN, ZFP30, RBM18, Z82244.2, SLC6A1, AKAP1, CRBN, IPO8, FCHO2, SEMA6A, KCTD10, KIF20A, TMEM14A, MCM7, ENSG00000255508, BANF1, TMEM259, LINC02236, COPZ1, GGCTP1, AC103724.3, EMC3, KIFAP3, ENSG00000272459, CCT2,
HSPB6, PDCD2L, ENSG00000228624, AMACR, R3HDM2-DT, PIK3R3, UBB, NR2F6, LOC101927344, CCDC88C, ANKRD13D, CNIH3, SCYL3, GPATCH3, TP53BP2, AP000640.1, ENSG00000277602, AC090607.5, YJU2, ENSG00000278952, ANKRD18B, CMBL, EFNA1, WASHC2A, LMAN2,
SLC9A7, ENSG00000197912, SVOP, CDK5RAP1, MVK, KRABD3, RNU1-6P, DNAJB12, TMEM41A, AP1G1, ARID4B, SNORA13, IL1RAP, GFI1B, WDR47, METTL25B, INTS12, EIF4ENIF1, MTBP, FAM241B, CDC25C, ENSG00000257303, TMEM101, URGCP, ZNF644,
LOC124904890, KIAA0319, ZMIZ1-AS1, AC113398.2, DDN, ENSG00000245526, AC104695.4, EIF2D, ENSG00000272562, GGPS1, BABAM2, RNY3, MAP3K21, ENSG00000224032, RNVU1-23, ADGRV1, MYG1, MIR762HG, SRRM2, ENSG00000177822, AC093512.1, ENSG00000255054, RBMXL1, NBPF12, SDCBP2,
ENSG00000227790, ENSG00000227141, AL023881.1, SETD5, BTG1, UCP2, MAP7D1, ENSG00000262879, CELF4, SGCE, ENSG00000273179, AMMECR1L, ZSCAN31, NUTM2A-AS1, USP22, BRF2, ARHGAP5, TBC1D4, MIR5091, PDK2, EIF4G1, JMJD1C, RAB11FIP3, MFGE8, GSE1,
C14orf93, ARHGAP22, MRPL39, ETV4, RPL41, ZNF225-AS1, UROS, MRPS31, SKIC8, NCBP2AS2, PANK1, AHCYL1, CDK19, ENSG00000274322, DYRK1A, RNF150, DDX59, AGAP2-AS1, P3H3, NSG1, MLH1, MRO, AP3B2, EFHC1, MAN2A2,
CCDC107, RRAGA, LINC00933, PSIP1, COMMD2, ADRA1A, NCOA7, SPSB3, STIP1, GPC6, AP001437.1, PPCDC, C11orf71, UBTD1, NDUFA6-DT, VWA7, MXI1, CIDECP1, TATDN3, MRPL48, Metazoa_SRP, PDXK, GLCE, TBL3, STAU2,
RYR2, EXOSC3, GPR199P, UBE3D, ENSG00000260778, SLC30A6, ODAD2, SLC9A1, NUDT16-DT, RERE, MCRIP2, ENSG00000261832, ATF5, TEDC1, GTF2B, FBXL18, ACP2, GOLGA3, ZNF217, ZNF30, ZNF714, GPALPP1, DNAJC16, CDK9, ACBD3,
ENSG00000004866, FUBP1, CABLES2, CENPP, CTPS1, CACNA1A, ELOVL1, GPHRA, METTL26, PA2G4, CDC42BPA, METTL15, HINT3, RAC3, KDM1A, AP003119.3, SMIM26, SLC60A1, ZNF827, SMIM13, REEP5, ATXN2L, BBS4, CDKN2C, LOC124903629,
ISY1, ASPHD1, LIN9, DTNB, SH2D7, NCOA4, FNTB, NRXN2, RSPH4A, KGD4, UBR2, FRS2, MIR3928, ARHGAP28, ENSG00000158169, MTMR2, DENND4A, SIM1, HAUS8, GLI3, KAT6B, DNAH2, CSNK1D, DRG2, RNPS1,
ENSG00000255145, TRIAP1, RPS3, ELOA-AS1, GSTK1, PDZD9, SRRM1, MAGOH-DT, ST3GAL3, ENSG00000224321, TRDMT1, AC003102.1, TSC22D1-AS1, TASOR2, MRPL30, SHARPIN, PCDH1, THUMPD3, SYNPO2, GUSBP2, DOHH, FTCD, CIB4, IRX3, PRAME,
RBM41, TRAFD1, CHMP1A, FGF7, ZNF91, BNIP3, TMEM128, ERBB3, REPS1, HMG20A, TOP3B, THAP1, ZNF284, TMEM248, KLHL32, RBMX, SLX9, ST7-OT4, MIR7977, AC002470.1, ISG20L2, PROSER3, TXLNB, UFC1, CCNJL,
ENSG00000257808, NUDT3, DTWD1, SORBS1, TSC22D1, PCED1A, GTPBP3, ENSG00000248235, IRF1, DSP-AS1, INKA1, TNS2-AS1, UMPS, SCTR-AS1, AC121761.2, B4GAT1-DT, TIAL1, ENSG00000267475, TEFM, ENSG00000258325, FAM124A, ZZEF1, CHD1L, ENPP3, SPATA33,
C1QTNF1, ERMP1, REEP3, ELL, CITED2, PIH1D2, ZNF667, GUCD1, AKT3, APBA3, SMAD6, ARRDC2, SPAG4, PCLAF, RPSAP31, BBIP1, C17orf75, SLC39A3, UBE2V1P4, ACBD7, NSL1, SSH1, ENSG00000203321, NAV2, ZNF850-DT,
STYK1, HCST, MGRN1, LINC01778, SLC36A1, PRELID1, KCNQ4, ENSG00000279901, ZFAS1, MCOLN3, COX5A, LINC01902, SIRT4, CDK12, TMEM127, WASHC2FP, YBX3, TLE3, BCRP2, DLAT, PFAS, MIR3663, INTS1, FNDC3A, NECTIN2,
FGF13, NOSIP, AC079305.1, ANXA11, HS3ST3A1, SAMD4A, MYOM3, SUPT5H, MAPKAPK5, AC012306.2, RAP1GAP2, PARP6, ENSG00000249738, GLIPR1L1, DPP9, ZNF860, SAMD10, ENSG00000282682, VPS51, FAM227B, EIF2AK4, GORASP2, LRFN2, ZSWIM8, KCNQ2,
ITFG2-AS1, FNDC5, AC145285.3, IL10RA, THG1L, COQ3, PURB, HOMER1, MIR548AW, STAT6, PPP1R26-AS1, TSFM, CASP9, UBAC2, LPCAT4, AC026191.1, SPTB, KIAA1586, RBKS, RPL26L1, DNAI1, RNU7-27P, RBPMS, SERBP1, SMIM10,
SRGAP3, LASP1, CASP8, ENSG00000277583, MED23, CALM1, AP4M1, FHIP2B, IRF6, ALG14, SNORD24, HTT-AS, POC5, RALGDS, PBX3, PMPCB, CSTBP1, ABT1, SERP1, TMCC2, PARN, ID2, SKIC2, TRUB1, DUS1L,
TNFRSF10C, CLN3, TYW1B, COMMD3-BMI1, RBM22, ZBTB18, KRTAP5-5, TIPIN, H1-10, PXYLP1, ZNF260, RIOX1, SLC24A1, FGF13-AS1, GATC, ENSG00000215154, ENSG00000230216, TSKU-AS1, KMT2D, NPAS3, CCDC177, TFDP1, MSC-AS1, MLEC, UBE2D4,
AC245014.1, CHIT1, SMUG1, GSTCD, MAPKAPK5-AS1, ENSG00000158747, AP3M2, CTNNA1-AS1, PDZD2, NSD3, GPAM, ACADSB, MIR4519, SLC31A1, LRRC23, AC011445.2, GGA3, ROBO3, ENSG00000064489, DUSP1, MRTO4, HOXD3, CACUL1, ZBED8L, KYAT3,
COLGALT2, PPAN-P2RY11, PNP, NFE2L1, CPVL, STAG1, TMEM161B, MPLKIP, IL12B, RNF24, VPS16, GRN, ZC3H6, CUL4A, GTF3C5, GHR, ENSG00000120709, CS, MTRF1, FBXL2, CYB561D1, ACOX3, FANCD2, IKZF5, ENSG00000276302,
INTS14, KCTD19, MFAP3, COX7A2, PEAK1, PCID2, COQ4, KCTD14, ZMPSTE24, ENSG00000274760, PREP, AC129492.2, SLC17A5, CPLX2, ZNF792, NELL2, NUBP1, MEF2A, AL033528.2, ENSG00000246250, CYB5D2, VTA1, ENSG00000279708, SNORD15A, NDUFA2,
PPP1R3E, RPS20P28, LOC100996437, ZNF674, ATP5MC2, STX4, RNU6-8, PRKAA1, CNTNAP2, PRMT3, MIR5708, ZNF511, ARV1, SMG7, TSC1, FAM114A2, SAMD4B, DYNC2I2, PTPRZ1, ADD2, DDX19B, TENM3, ENSG00000216523, KIF22, ATXN10,
CCND1, ACAT2, HSD17B4, PPFIBP2, ADRM1, LDHA, ADRA2A, ZNF667-AS1, GALNT11, C17orf58, AC010997.5, ENSG00000273189, NEURL3, TMEM35B, TNPO1, FGD6, PARL, KCTD5, PIGG, EMC1, PNPLA3, TEDC2, TMEM161B-DT, FAAP20, MTRFR,
VIM, MARCHF7, KLHL17, DAO, SDHAP3, NPL, PARK7, GON4L, SIRT6, DENND2A, PSMD14-DT, ANKRD24, CDKN2AIP, AC087623.2, COMMD3, DHX16, IGHMBP2, MRPL54, SARAF, DTD1, IRAK1BP1, ENPP1, ZBTB22, PROX1, B4GAT1,
PDE8A, TRIP4, ELK4, DECR2, ABL1, ENSG00000255663, KCTD21, R3HDM2, NBPF25P, SOAT1, STEAP1, TSC22D4, SPINT2, SLC25A16, ENSG00000228791, MIR1273C, RPL15, TENT2, MAF1, CSTPP1, ENSG00000277444, KCNB1, TLCD3B, SLC4A1AP, ENSG00000256164,
SPATS2, BORCS8, SNX17, LRRC36, MTERF4, AC022146.2, MRPL42, PLAAT1, MAP7, RNF43, RINT1, INO80B, CBX4, C10orf88, AC245052.1, CHMP7, CLASP2, AAAS, CIPC, DCAF7, PANK1-AS1, LZTR1, NOL12, RARS1, H4C8,
PTK7, CLK3, SYT12, PRRC2A, ZNF623, EEF1AKMT3, MAST4, JARID2-AS1, HNRNPH2, LINC01003, NTF3, ZBTB35, DENND5B-AS1, STARD10, MYCL, ZNF225, ABCA4, POLD1, GNA13, ENSG00000271119, ZCCHC24, RBM7, GPR85, BRPF1, CCDC194,
RNA5SP160, RERG, MMAB, PIK3R2, PHF20, SNORD12C, AC009961.1, METTL1, LINGO1, NUBP2, FLJ33534, TMTC2, HACL1, SUGCT, ERO1B, PIK3C3, ANKRD27, PEG10, PHF8, EME1, DNAJB4, ZNF45, IRF9, ANKRD2, THRB,
MSC, SCAI, ENSG00000245904, SOCS1, LETMD1, ENSG00000236200, BTD, AARS1, TMOD2, GLA, MRPL13, CLPB, LTBP3, PPP1CC, AMPH, BBX, GNPNAT1, TNRC6C, STUM, ENSG00000233547, VPS25, HOOK2, SERPINI1, AMD1, GUSBP11,
HDAC10, GNAL, PAPOLA, TRUB2, CACNB3, POP4, CZIB-DT, CCZ1P1, NUDT18, RNU5F-1, ENSG00000259943, IL4I1, VAV3, ZKSCAN3, ENSG00000105793, ARHGEF7, DOCK7, ENSG00000267001, ARAP1, MPHOSPH9, PDCD10, DIAPH1, KLHL3, DBNDD2, SDHAP4,
JADE2, RNF146, ENSG00000244619, ENSG00000269961, ENSG00000259130, SYT9-AS1, ENSG00000258446, NUFIP1, REXO4, PEX39, MGAT1, MTMR9, CTNNA1, TXNDC15, IK, TSKU, LETM2, LRRC8C, TUBA4A, PFKFB3, LOC124902860, ARRB1, WDR26, CTNNB1, ENSG00000272081,
LMTK2, CNOT6L, SNAI1, CLPTM1, FOXJ1, ZNFX1, HDAC2, MAP3K5, DPP8, AL136301.1, ETV2, NPTX1, POLR2J3-UPK3BL2, FRMD4B, BRD8, MIR4645, NUP62, AL021878.2, IFT56, SLC25A53, MIR3913-1, FAM184A, PRKAR1A, STX16-NPEPL1, FBXO36,
DAZAP2, NFE2L2, RNF185, SLC44A1, WDR25, ADAM15, PEMT, TP53TG5, TCF3, TAB2, NDUFA6, MIR100HG, STK17B, IL15RA, ENSG00000249540, HDAC7, ABCD3, ISCA1, PPP2R5C, SMARCC2, SECISBP2L, PCDHGA6, TTLL4, RBL1, FKBP1A,
ATRX, GPCPD1, ADAP2, ABCA17P, TTLL7, KPNA3, RPL13P5, NUFIP2, DDX55, WIPI2, ERLIN2, ALG10B, GINS1, SLC39A11, ZCCHC4, ISG20, RAPGEF3, AC246785.3, ENSG00000267321, ENSG00000265916, CCDC22, SCCPDH, PLEKHG5, ZSCAN26, PRCC,
INTS8, ITGAE, BX284668.6, ANP32B, BCCIP, PHF3, DOC2A, ENSG00000260430, MMP25, HDAC5, PPP2R3A, RASGRF2, CCN1, TMEM219, RPS27, NUDT19, BOD1L1, AC023347.1, RNF157-AS1, TRMT44, SMG7-AS1, PTPRK, CD72, UBE3B, ENSG00000279886,
ENSG00000255568, KCTD9, MED26, THAP11, ENSG00000280440, RCAN3, ST6GAL2, FLJ13224, BCKDK, C10orf67, DYRK4, AC068418.1, FYN, AURKAIP1, COX16, ENSG00000141979, EXTL3, PDZD7, ENSG00000228616, DAGLB, RNU2-17P, ACHE, SRCAP, GATAD2B, EIPR1,
EIF1AD, UBE2Q2P1, MYL6, AP1G2, CDH24, NDUFC1, TSC22D2, BNIP1, CRHR1, ALDOA, LINC00240, AC231533.1, ENSG00000229582, ENSG00000271853, NFIB, SUPT7L, CNOT6, PRKCI, TRIP12, LINC01144, NCBP2, LIN54, LINC02987, ARSA, KIFBP,
POGK, BCAR1, RNF217, IFFO2, ALKBH3, CETN3, LOC124904154, LINC02901, PROX1-AS1, ENSG00000260173, RNF216, FAM107B, MCRS1, ROGDI, SHPRH, C22orf31, TIPARP, EIF2B4, CDC73, CIMIP5, XPOT, PPP1R9A, TTC13, MAN2C1, MIR9-1HG,
ENSG00000270607, NME2, AC108142.1, RPL5, GNB2, RBPMS-AS1
